Organism: Mus musculus
Source: Enrichr library Tabula Muris
Set type: marker genes of a cell type
Resource: https://tabula-muris.ds.czbiohub.org/

Genes (77):
Aif1 Alox5 Alox5ap Arhgap30 C3ar1 C5ar1 Ccr5 Cd14 Cd163 Cd300a Cd300ld Cd37 Cd48 Cd52 Cd53 Cd68 Cd72 Cd84 Cd86 Cfp Clec12a Clec7a Coro1a Csf1r Ctsc
Cybb Cyth4 Dok2 Epsti1 F13a1 Fcer1g Fcgr2b Fermt3 Folr2 Gpr65 Hck Igsf6 Il10ra Itgam Itgb2 Laptm5 Lilra5 Lilrb4a Lpxn Lrrc25 Lst1 Ly86 Mpeg1 Mrc1 Ms4a7
Msr1 Myo1f Ncf1 Ncf2 Ncf4 Nckap1l Nfam1 Pf4 Pilra Pirb Pld4 Prkcb Ptpn6 Ptprc Ptpro Rac2 Rgs1 Sla Slamf9 Slc11a1 Snx20 Tbxas1 Timd4 Tnfaip8l2 Lcp1
Tyrobp Vav1

Set: Leukocyte Heart CL:0000738
